Gene-disease associations from all sources, text mining included, DisGeNET
Organism: Homo sapiens

Telescoping of limb at hip: AVP, FLVCR1
Telomere Syndrome: TERC, PARN, TERT, TINF2, CTC1
Temper tantrum: ARSD
Temperament: NRXN1, COX10-AS1
Temple-Baraitser Syndrome: KCNH1
Temporal Lobe Pleomorphic Xanthoastrocytoma: BRAF, TBX1
Temporal bossing: FGFR3, POR
Temporal epilepsy, familial: LGI1, DEPDC5
Temporal hypotrichosis: GJB2, KRT85, SOX11
Temporal pallor of optic disc: OPA1, CYP1B1, MAG, MYOC, DNM1L
Temporary Nystagmus: RPGRIP1
Temporomandibular ankylosis: LMNA, ZMPSTE24
Temporomandibular joint internal derangement: MATN3, VDR, ZNF410
Temtamy preaxial brachydactyly syndrome: CHSY1, TGDS
Temtamy syndrome: C12orf57
Tenalgia: FOXP3, FCRL3
Tendency to fall: GFAP, HLA-C, KIR2DL1, KIR2DS1
Tennis Elbow: COL1A1, COL5A1, TNF, PRG4
Tenosynovitis of hand: CRP
Tension Pneumothorax: FLCN
Tented philtrum: MAB21L1
Ter Haar syndrome: SH3PXD2B
Teratogenesis: SOX17
Teratoid Tumor, Atypical: SMARCB1
Teratoma of testis: PTEN, IGHV1-12
Terminal Ileitis: TNF, CASP8, CRP
Terminal Osseous Dysplasia and Pigmentary Defects: FLNA
Terminal symphalangism of hands: BMPR1B, IHH, GDF5, NOG
Tertiary hyperparathyroidism: PTH, CYP27B1, GLI2, HPT, UMOD
Tertiary hypothyroidism: TRH
Testicular Intratubular Germ Cell Neoplasia, Unclassified: EGFR
Testicular Mixed Germ Cell-Sex Cord-Stromal Tumor, Unclassified: DMRT1
Testicular Sarcoma: KMT2A
Testicular infection: PICK1
Testicular stromal tumor: DICER1
Testicular yolk sac tumour: APC, RUNX3, IGHV1-12
Tetanilla: CNNM2
Tetanus: ABO
Tetany, Neonatal: CNNM2
Tetra-amelia autosomal recessive: WNT3, RSPO2
